GMEB1 (glucocorticoid modulatory element binding protein 1)
Homo sapiens, ChEA3, GTEx co-expression library

Content: the 300 genes whose expression follows the factor's most closely across GTEx samples

Co-expressed genes (300):
ZNF526 VTI1A TOP3A WRAP53 MTF1 ZNF586 CLP1 ZNF143 BACC1 ABT1 ZNF394 AGO2 NAIF1 PPP4C ISY1 TTI2 NME6 RAB8A RNF113A SLC15A4 BUD13 LSM12 DHX8 GNL3L POLR1H
RMC1 UBALD2 TFIP11 PATL1 RBM15 GCC1 AXIN1 SH2B2 GEMIN7 SRPK1 BIN3 DEDD GPATCH3 CCNK VMA12 RBM22 RELT CRLF3 STK10 USP10 TMPPE AP5B1 NSUN5 NUTM2B-AS1 CWF19L1
SCNM1 ZBTB24 RFC2 ZNF581 ZNF341 RNF111 SNRNP40 RAC2 PIAS1 BRMS1 SLC16A3 CXorf38 DCLRE1C ELL ATG7 BLOC1S3 CYB5R4 TAF12 RHOG COP1 APBA3 QTGAL ZNF79 TBC1D25 CCDC97
FBXL20 ARID3A DGCR11 RAMAC SMCR8 ZNF398 RBBP5 CCDC22 EIF1AD INTS4 PPCDC FKBPL MED6 SP110 AFG2B ZNF557 GRK6 SMG1P5 MOB3A ELF4 WAS CYREN C6orf47 SPTY2D1 ZNF410
ZNF490 GABPB1 SLC7A6OS SNIP1 DCLRE1B SP2 CDC26 ZNF669 SNX20 GNB1L CHIC2 DNTTIP1 PRCC H2BC4 RNASEK TNPO3 GPSM3 PPP1R18 IL2RG RSBN1 ZNF668 CSTF1 ALKBH1 NOP10 SHLD1
ZNF408 BANP GMIP NRM VAV1 CCDC174 DHX34 SART1 LENG1 LRRC57 FERMT3 FADD UBAP1 ZNF230 CD300A TRMT6 ARHGAP30 DAXX LSP1 INE1 NR2C2 LINC00528 USP4 BBC3 TRIM25
HBB HBA2 MICB CD99P1 RAB35 LINS1 ADAM8 MYD88 NCF1 STK17A CTDP1 SMNDC1 PILRA USP15 ZNF18 DDX28 ZNF746 ARSG HTRA2 KAT5 APBB1IP YY1AP1 DOK3 IL10RB FGD3
SH3BGRL3 PSTPIP1 ACAP1 BLOC1S4 TRIM21 SIRPB1 NRBF2 BCL2L12 USP3 ABHD5 RGS19 ZNF101 ZDHHC18 LYN CDA PIK3CG LAPTM5 CFP NCF1C SIGLEC7 CRNKL1 SH3BP1 SNW1 OXSR1 BIN2
CD300LB PYCARD KBTBD4 HSPBAP1 LRRC25 NCF2 NKAP LIN37 RIN3 MED11 MEFV CASP4 CEACAM3 TACC3 APOBR HPSE INTS15 HAUS8 ADGRG3 PINX1 HAPSTR1 TOR1B GP1BA ZC3H18 PRAM1
MTMR14 BAZ1A LAT2 DEF6 DUS2 CYTIP C19orf38 NCF1B WRAP73 HCST RPIA SPI1 LINC00324 ANXA2R ERI1 RNF149 TUT7 PPP1R26 DARS1-AS1 SASH3 AOAH CD300C GRAP2 PIK3R5 CD53
TIRAP GPR132 ARHGAP9 TLR9 SHKBP1 ASB7 LILRB3 SHISAL2A NOD2 MED18 ZNF264 COTL1 MAP2K3 RAB5IF DLEU2 ARRB2 IL12RB1 MAD2L1BP NCR1 NHSL2 SIGLEC5 CCDC71 INTS5 PRPF4 PRPF18
ZNF438 ZC3H10 MYNN LCP1 TNFSF8 SCLT1 PDSS1 R3HDM4 ZSCAN22 TTC9C ARL11 VPS18 HDAC10 TLE3 FRAT2 TREM1 ALG6 C14orf93 PCBP1 BACH1 CPPED1 PELATON FMNL1 DEDD2 TRAF3IP3
